Organism: Bos taurus
Source: Gene Ontology annotations
Aspect: biological process
Further genes annotated only to more specific terms: 391
Evidence codes: IEA electronic annotation

Genes annotated directly (2):
- IRF8 (interferon regulatory factor 8): involved in, IEA
- LYST (lysosomal trafficking regulator): involved in, IEA

GO term: defense response to other organism
Reactions triggered in response to the presence of another organism that act to protect the cell or organism from damage caused by that organism.
Identifier: GO:0098542
Parent terms: is a defense response; is a response to other organism
Child terms with annotated genes: defense response to protozoan (8); xenophagy (2); defense response to symbiont (387)
